GAD Gene-Disease Associations
Organism: Homo sapiens
Source: Harmonizome
Gene-disease associations curated from genetic association studies

NAT2 (esophageal neoplasms; stomach neoplasms; disease cluster belonging to disease group cancer (Genetic Association Database))
MMP9 (coronary artery lesions; disease cluster belonging to disease group cardiovascular (Genetic Association Database))
COMT, SLC6A4 (speech disorders; substance-related disorders; disease cluster belonging to disease group unknown (Genetic Association Database))
AGT, TGFB1 (fatty liver; liver cirrhosis; obesity, morbid; disease cluster belonging to disease group metabolic (Genetic Association Database))
PPARA (coronary disease; coronary heart disease; diabetic cardiomyopathies; myocardial ischemia; disease cluster belonging to disease group cardiovascular (Genetic Association Database))
ACE, ACTA1, AGT, MTHFR, PON1 (coronary artery disease risk; disease cluster belonging to disease group cardiovascular (Genetic Association Database))
ALAD (kidney diseases; lead poisoning, nervous system, adult; disease cluster belonging to disease group renal (Genetic Association Database))
BMP2, BMP4, BMP7 (calcinosis; diabetes mellitus, type 2;; disease cluster belonging to disease group unknown (Genetic Association Database))
CTLA4, IL10, IL4 (carcinoma, renal cell; colonic neoplasms; kidney neoplasms; renal cell carcinoma; disease cluster belonging to disease group cancer (Genetic Association Database))
TNF (thyroid-associated ophthalmopathy; disease cluster belonging to disease group other (Genetic Association Database))
CTLA4 (graves disease; thyroid diseases; disease cluster belonging to disease group immune (Genetic Association Database))
GJB2 (ultrastructure of the hair; disease cluster belonging to disease group developmental (Genetic Association Database))
CDKN2A, CDKN2B (myocardial infarction; vascular diseases; disease cluster belonging to disease group cardiovascular (Genetic Association Database))
SIAE (arthritis, rheumatoid; autoimmune diseases; diabetes mellitus, insulin-dependent; diabetes mellitus, type 1; rheumatoid arthritis; disease cluster belonging to disease group immune (Genetic Association Database))
MTHFR (congenital heart defects; folic acid deficiency; heart defects, congenital; disease cluster belonging to disease group developmental (Genetic Association Database))
SLC11A1 (arthritis, rheumatoid; autoimmune diseases; tuberculosis; disease cluster belonging to disease group immune (Genetic Association Database))
ABCB1, GSTM1, GSTP1, GSTT1, TAX1BP1 (alcoholism; head and neck neoplasms; disease cluster belonging to disease group cancer (Genetic Association Database))
KCNE1, KCNE2, KCNH2, KCNQ1, SCN5A (diabetes mellitus, type 2; long qt syndrome; disease cluster belonging to disease group metabolic (Genetic Association Database))
APOE (confusion; confusion (mental); dementia; disease progression; disease cluster belonging to disease group unknown (Genetic Association Database))
TPH1 (depressed suicide; suicide due to depression; disease cluster belonging to disease group psych (Genetic Association Database))
ACE (death, sudden, cardiac; long qt syndrome; myocardial infarction; sudden cardiac death; disease cluster belonging to disease group cardiovascular (Genetic Association Database))
CYP21A1P (recurrent respiratory infections; An increased susceptibility to respiratory infections as manifested by a history of recurrent respiratory infections. (Human Phenotype Ontology, HP_0002205))
IL18 (duodenal ulcer; dyspepsia; helicobacter infections; stomach neoplasms; stomach ulcer; disease cluster belonging to disease group cancer (Genetic Association Database))
TP53 (brain infarction; carotid artery diseases; intracranial thrombosis; disease cluster belonging to disease group neurological (Genetic Association Database))
C5, TRAF1 (arthritis, rheumatoid; neoplasms; sepsis; disease cluster belonging to disease group immune (Genetic Association Database))
PPARA, PPARD, PPARG (triglycerides; atherosclerosis, coronary; lipoprotein; disease cluster belonging to disease group metabolic (Genetic Association Database))
TGFB1 (hcv-induced liver fibrosis; disease cluster belonging to disease group other (Genetic Association Database))
HLA-G (carcinoma, transitional cell; tobacco use disorder; urinary bladder neoplasms; disease cluster belonging to disease group cancer (Genetic Association Database))
CCL5, MBL2 (anemia, sickle cell; bacteremia;; disease cluster belonging to disease group hematological (Genetic Association Database))
ACE (colitis, ulcerative; crohn disease; eye diseases; inflammatory bowel diseases; joint diseases; liver diseases; skin diseases; thrombosis; disease cluster belonging to disease group immune (Genetic Association Database))
